# ERBB2 Regulates Cell Motility

Organism: Homo sapiens
Source: Harmonizome dataset Reactome Pathways 2024
Set type: pathway
Association: protein-pathway associations from curated pathways
Measurement: association by literature curation

Genes (15):
- RHOA (ras homolog family member A)
- HBEGF (heparin binding EGF like growth factor)
- NRG4 (neuregulin 4)
- ERBB4 (erb-b2 receptor tyrosine kinase 4)
- ERBB2 (erb-b2 receptor tyrosine kinase 2)
- NRG3 (neuregulin 3)
- ERBB3 (erb-b2 receptor tyrosine kinase 3)
- NRG2 (neuregulin 2)
- DIAPH1 (diaphanous related formin 1)
- NRG1 (neuregulin 1)
- EREG (epiregulin)
- MEMO1 (mediator of cell motility 1)
- BTC (betacellulin)
- EGF (epidermal growth factor)
- EGFR (epidermal growth factor receptor)

Link: https://reactome.org/PathwayBrowser/#/R-HSA-6785631
